microRNA set: endothelial cell activation
Species: Homo sapiens
Database: miEAA, miRPathDB GO Biological process mature

microRNAs (9):
hsa-miR-19a-3p, hsa-miR-96-5p, hsa-miR-199a-5p, hsa-miR-101-3p, hsa-miR-27b-3p, hsa-miR-33a-5p, hsa-miR-182-5p, hsa-miR-27a-3p, hsa-miR-21-5p
